GO term: extrinsic component of Golgi membrane
Species: Rattus norvegicus
Database: Gene Ontology annotations
Description: The component of a Golgi membrane consisting of gene products and protein complexes that are loosely bound to one of its surfaces, but not integrated into the hydrophobic region.
Identifier: GO:0090498
Parent terms: is a extrinsic component of organelle membrane; part of Golgi membrane
Aspect: cellular component
Evidence codes: IDA direct assay

Genes annotated directly (1):
- Nucb1 (nucleobindin 1): located in, IDA PMID:9647645
